head segment
Drosophila melanogaster, Alliance of Genome Resources curated wild-type expression

Any segment (FBbt:00000003) that is part of some head (FBbt:00000004).

Identifier: FBbt:00000006
Parent terms: is a segment; part of head
Child terms with annotated genes: procephalic segment (809); gnathal segment (353); embryonic head segment (193); larval head segment (387); adult head segment (456)
Further genes annotated only to more specific terms: 974

Genes expressed here (5):
- Wnt4 (Wnt oncogene analog 4): (embryonic stage 11, RNA in situ) PMID:11180811
- btd (buttonhead): (embryonic stage 10, in situ reporter) PMID:14561634; (embryonic stage 9, in situ reporter) PMID:14561634; 1 more
- wg (wingless): (embryonic stage 10, northern) PMID:3111720
- gsb (gooseberry): (gastrula stage, RNA in situ) PMID:3123319; (embryonic stage 6, RNA in situ) PMID:3123319; 16 more
- Dll (Distal-less): (embryonic stage 11, immunohistochemistry) PMID:15470419
